Organism: Homo sapiens
Source: Enrichr library Rummagene transcription factors
Set type: gene sets mined from supplementary tables of open-access papers
Resource: https://rummagene.com/

Genes (10):
CHAC1 CHIT1 GADD45B KIF1B NRAP PCSK9 PLXND1 PRMT1 SCARF1 TNF

Gene set: PMC4431731-pgen.1005211.s002.xlsx-ERG HAPLOINSUFFICIENCY-Unnamed 20 ERG
Study: PMC4431731
